Populus trichocarpa: curated Gene Ontology annotations
Source: UniProt-GOA
Evidence codes: EXP inferred from experiment; IDA direct assay; IMP mutant phenotype; IPI physical interaction; ISS sequence or structural similarity

biotin carboxylase activity (molecular function, GO:0004075)
- POPTRDRAFT_831870 (Biotin carboxylase 1, chloroplastic): enables, ISS
- POPTR_0018s14250g (Biotin carboxylase 2, chloroplastic): enables, ISS

identical protein binding (molecular function, GO:0042802)
- WND1B (NAC domain-containing protein): enables, IPI with UniProtKB:B9GIS7 PMID:22915581

inositol hexakisphosphate binding (molecular function, GO:0000822)
- POPTR_017G061600 (F-box domain-containing protein): enables, ISS
- POPTR_001G323100 (F-box domain-containing protein): enables, ISS
- POPTR_005G159300 (F-box domain-containing protein): enables, ISS
- POPTR_014G134800 (F-box domain-containing protein): enables, ISS
- POPTR_002G102700 (Transport inhibitor response 1-like protein): enables, ISS

magnesium ion binding (molecular function, GO:0000287)
- POPTR_0012s05040g (L-Ala-D/L-amino acid epimerase): enables, IDA PMID:22392983

manganese ion transmembrane transporter activity (molecular function, GO:0005384)
- NRAMP3.1 (Metal transporter Nramp3.1): enables, IDA PMID:35700212
- NRAMP3.2 (Metal transporter Nramp3.2): enables, IDA PMID:35700212

metal ion transmembrane transporter activity (molecular function, GO:0046873)
- NRAMP3.1: enables, IDA PMID:35700212
- NRAMP3.2: enables, IDA PMID:35700212

methionine adenosyltransferase activity (molecular function, GO:0004478)
- METK1 (S-adenosylmethionine synthase 1): enables, ISS
- METK2 (S-adenosylmethionine synthase 2): enables, ISS
- METK3 (S-adenosylmethionine synthase 3): enables, ISS
- METK5 (S-adenosylmethionine synthase 5): enables, ISS
- METK4 (S-adenosylmethionine synthase 4): enables, ISS

oxidoreductase activity, acting on NAD(P)H, oxygen as acceptor (molecular function, GO:0050664)
- PCBER (Phenylcoumaran benzylic ether reductase POP1): enables, IDA PMID:10066819

phenylalanine ammonia-lyase activity (molecular function, GO:0045548)
- PAL (Phenylalanine ammonia-lyase): enables, ISS

protein binding (molecular function, GO:0005515)
- WND1B: enables, IPI with UniProtKB:A9PDI0 PMID:22915581; enables, IPI with UniProtKB:E5KUH3 PMID:22915581; enables, IPI with UniProtKB:F1T115 PMID:22915581
- PtVNS10 (NAC domain-containing protein): enables, IPI with UniProtKB:B9GIS7 PMID:22915581
- WND2A (NAC domain-containing protein): enables, IPI with UniProtKB:B9GIS7 PMID:22915581
- WND1A (NAC domain-containing protein): enables, IPI with UniProtKB:B9GIS7 PMID:22915581

racemase and epimerase activity (molecular function, GO:0016854)
- POPTR_0012s05040g: enables, IDA PMID:22392983

xylan O-acetyltransferase activity (molecular function, GO:1990538)
- XGOAT1 (Xyloglucan O-acetyltransferase 1): enables, IDA PMID:30083810
- XGOAT3 (Xyloglucan O-acetyltransferase 3): enables, IDA PMID:30083810
- XGOAT4 (Xyloglucan O-acetyltransferase 4): enables, IDA PMID:30083810
- XGOAT2 (Xyloglucan O-acetyltransferase 2): enables, IDA PMID:30083810

auxin-activated signaling pathway (biological process, GO:0009734)
- POPTR_017G061600: involved in, ISS
- POPTR_001G323100: involved in, ISS
- POPTR_005G159300: involved in, ISS
- POPTR_014G134800: involved in, ISS
- POPTR_002G102700: involved in, ISS

intracellular iron ion homeostasis (biological process, GO:0006879)
- NRAMP3.1: involved in, IDA PMID:35700212
- NRAMP3.2: involved in, IDA PMID:35700212

intracellular manganese ion homeostasis (biological process, GO:0030026)
- NRAMP3.1: involved in, IDA PMID:35700212; involved in, IMP PMID:35700212

iron ion transport (biological process, GO:0006826)
- NRAMP3.1: involved in, IDA PMID:35700212
- NRAMP3.2: involved in, IDA PMID:35700212

lignan biosynthetic process (biological process, GO:0009807)
- PCBER: involved in, IDA PMID:10066819

manganese ion transmembrane transport (biological process, GO:0071421)
- NRAMP3.1: involved in, IDA PMID:35700212
- NRAMP3.2: involved in, IDA PMID:35700212

peptide metabolic process (biological process, GO:0006518)
- POPTR_0012s05040g: involved in, IDA PMID:22392983

regulation of vacuolar transport (biological process, GO:1903335)
- NRAMP3.2: involved in, IDA PMID:35700212

cytoplasm (cellular component, GO:0005737)
- EIN2.2 (Ethylene-insensitive protein 2.2): located in, ISS
- EIN2.1 (Ethylene-insensitive protein 2.1): located in, ISS

endoplasmic reticulum membrane (cellular component, GO:0005789)
- EIN2.2: located in, ISS
- EIN2.1: located in, ISS

nucleus (cellular component, GO:0005634)
- EIN2.2: located in, ISS
- EIN2.1: located in, ISS

plant-type vacuole membrane (cellular component, GO:0009705)
- NRAMP3.2: located in, IDA PMID:35700212

trans-Golgi network membrane (cellular component, GO:0032588)
- NRAMP3.1: located in, IDA PMID:35700212

vacuolar membrane (cellular component, GO:0005774)
- NRAMP3.2: located in, EXP PMID:35700212
